cell division
Xenopus laevis, Gene Ontology annotations

The process resulting in division and partitioning of components of a cell to form more cells; may or may not be accompanied by the physical separation of a cell into distinct, individually membrane-bounded daughter cells.

Identifier: GO:0051301
Parent terms: is a cellular process
Child terms with annotated genes: cytokinesis (30); asymmetric cell division (1); stem cell division (4); embryonic cleavage (2); neuroblast division (1)
Aspect: biological process
Evidence codes: IEA electronic annotation; ISS sequence or structural similarity

Genes annotated directly (2):
- gnai1.S (guanine nucleotide binding protein (G protein), alpha inhibiting activity polypeptide 1 S homeolog): acts upstream of or within, ISS
- gnai3.S (G protein subunit alpha i3 S homeolog): acts upstream of or within, ISS

Genes annotated directly: acts upstream of or within, IEA (35):
- babam2.L (BRISC and BRCA1 A complex member 2 L homeolog)
- cdc25a.L (cell division cycle 25A L homeolog)
- cdc25a.S (cell division cycle 25A S homeolog)
- cdc25b.L (cell division cycle 25B L homeolog)
- cdc25b.S (cell division cycle 25B S homeolog)
- cdc25c.L (cell division cycle 25C L homeolog)
- cdc25c.S (cell division cycle 25C S homeolog)
- cdc6.L (cell division cycle 6 L homeolog)
- cdc6.S (cell division cycle 6 S homeolog)
- cks1b.L (CDC28 protein kinase regulatory subunit 1B L homeolog)
- cks1b.S (CDC28 protein kinase regulatory subunit 1B S homeolog)
- cks2.L (CDC28 protein kinase regulatory subunit 2 L homeolog)
- cks2.S (CDC28 protein kinase regulatory subunit 2 S homeolog)
- dsn1.L (DSN1 homolog, MIS12 kinetochore complex component L homeolog)
- klhl22.L (kelch like family member 22 L homeolog)
- klhl22.S (kelch like family member 22 S homeolog)
- lzts2.L (leucine zipper, putative tumor suppressor 2 L homeolog)
- lzts2.S (leucine zipper, putative tumor suppressor 2 S homeolog)
- ndc80.L (NDC80 kinetochore complex component L homeolog)
- ndc80.S (NDC80 kinetochore complex component S homeolog)
- septin2.L (septin 2 L homeolog)
- septin2.S (septin 2 S homeolog)
- ska1.L (spindle and kinetochore associated complex subunit 1 L homeolog)
- ska2.L (spindle and kinetochore associated complex subunit 2 L homeolog)
- ska2.S (spindle and kinetochore associated complex subunit 2 S homeolog)
- spag5.L (sperm associated antigen 5 L homeolog)
- spc24.L (SPC24, NDC80 kinetochore complex component L homeolog)
- spc25.L (SPC25, NDC80 kinetochore complex component L homeolog)
- specc1l.L (sperm antigen with calponin homology and coiled-coil domains 1-like L homeolog)
- specc1l.S (sperm antigen with calponin homology and coiled-coil domains 1-like S homeolog)
- stag1.L (STAG1 cohesin complex component L homeolog)
- stag2.L (STAG2 cohesin complex component L homeolog)
- stag2.S (STAG2 cohesin complex component S homeolog)
- XB5832479.L (provisional ortholog of cell division cycle 25C L homeolog)
- XB5832479.S (provisional ortholog of cell division cycle 25C S homeolog)

Further genes annotated to more specific terms (33):
nusap1.S, spast.L, nusap1.L, map9.L, cit.L, mtmr4.S, incenp.L, cul3.L, cfl2.S, snx9.L, chmp4c.L, plk1.S, cul3.S, zfp36l2.S, chmp4b.L, pdcd6ip.L, spast.S, cfl1.L, cfl2.L, dctn3.S, mtmr4.L, snx33.S, snx9.S, zfp36l2.L, arl3.S,
aurkb.S, zfyve26.L, mtmr3.L, cfl1.S, fgf13.L, mtmr3.S, aurkb.L, dctn3.L
